antiviral innate immune response
Sus scrofa, Gene Ontology annotations

A defense response against viruses mediated through an innate immune response. An innate immune response is mediated by germline encoded components that directly recognize components of potential pathogens.

Identifier: GO:0140374
Parent terms: is a innate immune response; is a defense response to virus
Aspect: biological process
Evidence codes: IBA biological aspect of ancestor; IEA electronic annotation; ISS sequence or structural similarity

Genes annotated directly (4):
- NMBR (neuromedin B receptor): involved in, IEA; ISS
- DUOX1 (dual oxidase 1): involved in, IEA; ISS
- NMB (neuromedin B): involved in, ISS
- RIGI (RNA sensor RIG-I): involved in, IBA; IEA; ISS

Genes annotated directly: involved in, IBA (5):
DHX58, IFIT5, OAS2, OASL, ZDHHC11

Genes annotated directly: involved in, IEA (56):
AKAP1 ATAD3A CGAS CLPB DHX15 DHX16 DHX35 DUS2 HERC5 KAT2A MAVS MBL2 MID2 MX1 NCK1 NLRP6 OTUD4 PBLD PDE12 PHB1 PML PRKRA RELA RNF135 SENP7
SERINC5 SMARCA5 STING1 SYK TBK1 TMEM120A TNF TRAF6 TRIM10 TRIM13 TRIM14 TRIM15 TRIM21 TRIM25 TRIM26 TRIM27 TRIM28 TRIM32 TRIM35 TRIM59 TRIM6 TRIM62 TRIM65 TRIM7 UAP1
UBE2W UBL7 USP18 USP20 USP44 USP7

Genes annotated directly: involved in, IBA; IEA (7):
- OAS1 (2'-5'-oligoadenylate synthetase 1)
- MORC3 (MORC family CW-type zinc finger 3)
- IFIT3 (interferon induced protein with tetratricopeptide repeats 3)
- ZBP1 (Z-DNA binding protein 1)
- IFIH1 (interferon induced with helicase C domain 1)
- ZDHHC1 (zinc finger DHHC-type containing 1)
- IFIT2 (interferon induced protein with tetratricopeptide repeats 2)
